# hypomyelinating leukodystrophy 19

Organism: Drosophila melanogaster
Source: Alliance of Genome Resources disease annotations
Evidence codes: IEA electronic annotation

A hypomyelinating leukodystrophy characterized by onset of transient neurologic abnormalities in early infancy with resolution within the first or second decades that has material basis in heterozygous mutation in the TMEM63A gene on chromosome 1q42.

Associated genes (1):
- Tmem63 (Transmembrane protein 63): implicated via orthology, IEA based on TMEM63A (Hsa), tmem63a (Dre)

Identifier: DOID:0070400
Synonyms: HLD19; hypomyelinating leukodystrophy 19, transient infantile; TMEM63A-RELATED CONDITION
Parent terms: is a autosomal dominant disease; is a hypomyelinating leukodystrophy
